collagen-activated tyrosine kinase receptor signaling pathway
Mus musculus, Gene Ontology annotations

The series of molecular signals initiated by collagen binding to its receptor on the surface of a target cell where the receptor possesses tyrosine kinase activity, and ending with the regulation of a downstream cellular process, e.g. transcription.

Identifier: GO:0038063
Synonyms: collagen-activated RTK signaling pathway; collagen-activated tyrosine kinase receptor signalling pathway
Parent terms: is a cell surface receptor protein tyrosine kinase signaling pathway; is a collagen-activated signaling pathway
Aspect: biological process
Evidence codes: IBA biological aspect of ancestor; IDA direct assay; IEA electronic annotation; IGI genetic interaction; IMP mutant phenotype; ISO sequence orthology

Genes annotated directly (12):
- Col1a1 (collagen, type I, alpha 1): acts upstream of or within, ISO PMID:10970885
- Col4a1 (collagen, type IV, alpha 1): acts upstream of or within, IGI with Col4a3 PMID:10970885; IGI with Col4a6 PMID:10970885; IGI with Col4a2 PMID:10970885; IGI with Col4a5 PMID:10970885
- Col4a2 (collagen, type IV, alpha 2): acts upstream of or within, IGI with Col4a3 PMID:10970885; IGI with Col4a6 PMID:10970885; IGI with Col4a5 PMID:10970885; IGI with Col1a1 PMID:10970885 | involved in, IBA
- Col4a3 (collagen, type IV, alpha 3): acts upstream of or within, IGI with Col4a6 PMID:10970885; IGI with Col4a2 PMID:10970885; IGI with Col4a5 PMID:10970885; IGI with Col1a1 PMID:10970885
- Col4a5 (collagen, type IV, alpha 5): acts upstream of or within, IGI with Col4a3 PMID:10970885; IGI with Col4a6 PMID:10970885; IGI with Col4a2 PMID:10970885; IGI with Col1a1 PMID:10970885
- Col4a6 (collagen, type IV, alpha 6): acts upstream of or within, IGI with Col4a3 PMID:10970885; IGI with Col4a2 PMID:10970885; IGI with Col4a5 PMID:10970885; IGI with Col1a1 PMID:10970885 | involved in, IBA
- Ddr1 (discoidin domain receptor family, member 1): acts upstream of or within, IDA PMID:10970885 | involved in, IMP PMID:12065315; IEA; ISO
- Ddr2 (discoidin domain receptor family, member 2): involved in, IDA PMID:11723120; IEA; ISO
- Gp6 (glycoprotein 6 platelet): acts upstream of or within, IMP (occurs in platelet) PMID:27609517; IDA PMID:28032533 | involved in, IBA
- Syk (spleen tyrosine kinase): acts upstream of or within, IMP PMID:27609517
- Tspan9 (tetraspanin 9): acts upstream of or within, IMP PMID:28032533
- Ubash3b (ubiquitin associated and SH3 domain containing, B): acts upstream of or within, IMP (occurs in platelet) PMID:27609517 | involved in, IBA
